# FRAXA Syndrome

Organism: Homo sapiens
Source: DisGeNET, all sources
Class: Disease or Syndrome

Score 0.3 or more (3):
- FMR1 (fragile X messenger ribonucleoprotein 1)
- APP (amyloid beta precursor protein)
- AFF2 (ALF transcription elongation factor 2)

Score below 0.1, mostly text-mined (5):
AFF2 FMR1 F9 FXN NUFIP2

UMLS: C0751156
